Organism: Mus musculus
Source: miEAA, GO Annotations indirect mature

microRNAs (45):
mmu-let-7b-5p, mmu-miR-106a-5p, mmu-miR-126a-3p, mmu-miR-145a-5p, mmu-miR-146a-5p, mmu-miR-149-5p, mmu-miR-150-5p, mmu-miR-15a-5p, mmu-miR-16-5p, mmu-miR-17-3p, mmu-miR-17-5p, mmu-miR-181a-5p, mmu-miR-1894-5p, mmu-miR-199a-5p, mmu-miR-19b-3p, mmu-miR-203-3p, mmu-miR-20a-5p, mmu-miR-20b-5p, mmu-miR-217-5p, mmu-miR-2861, mmu-miR-297a-5p, mmu-miR-29b-3p, mmu-miR-301b-3p, mmu-miR-3059-5p, mmu-miR-3086-3p,
mmu-miR-3091-3p, mmu-miR-328-3p, mmu-miR-329-3p, mmu-miR-331-3p, mmu-miR-340-5p, mmu-miR-362-3p, mmu-miR-381-3p, mmu-miR-3964, mmu-miR-425-5p, mmu-miR-466f-3p, mmu-miR-466i-3p, mmu-miR-486a-5p, mmu-miR-486b-5p, mmu-miR-499-5p, mmu-miR-532-3p, mmu-miR-539-3p, mmu-miR-541-5p, mmu-miR-574-5p, mmu-miR-692, mmu-miR-93-5p

microRNA set: positive regulation of signal transduction (GO:0009967)
